# ATPase binding

Organism: Bos taurus
Source: Gene Ontology annotations
Aspect: molecular function
Evidence codes: IBA biological aspect of ancestor; IDA direct assay; IEA electronic annotation; IPI physical interaction; ISS sequence or structural similarity

Binding to an ATPase, any enzyme that catalyzes the hydrolysis of ATP.

Genes annotated directly (10):
- ATP6V0A4 (ATPase H+ transporting V0 subunit a4): enables, IBA; IEA
- DERL1 (derlin 1): enables, ISS; IEA
- ATP5IF1 (ATP synthase inhibitory factor subunit 1): enables, IDA PMID:16341776; IDA PMID:18687699; IDA PMID:7397110; ISS; 1 more
- ATP6V0A2 (ATPase H+ transporting V0 subunit a2): enables, IBA
- PEX26 (peroxisomal biogenesis factor 26): enables, IBA; IEA
- ATP6V0A1 (ATPase H+ transporting V0 subunit a1): enables, IEA; IBA
- SRC (SRC proto-oncogene, non-receptor tyrosine kinase): enables, IPI with ATP1A4 (occurs in sperm; occurs in membrane raft) PMID:28833817
- CAV1 (caveolin 1): enables, IPI with ATP1A4 (occurs in sperm; occurs in membrane raft) PMID:28833817
- GABARAPL2 (GABA type A receptor associated protein like 2): enables, IDA PMID:10747018
- CLPP (caseinolytic mitochondrial matrix peptidase proteolytic subunit): enables, IBA

Genes annotated directly: enables, IEA (35):
UBXN1, ESR1, SYVN1, AR, ATP1B3, SLC2A13, ANK1, A0AAA9SI25, LCK, TUNAR, PIH1D1, SNTA1, BRSK2, ATP6V1G3, NUFIP1, USP25, ATP6V1G1, CHMP4A, TMEM106B, PEX19, TAF9, TRPC1, ABCA1, VCPKMT, NOP58,
RUVBL2, DNAJC10, NKAIN1, NKD2, SNURF, DNAJB1, RUVBL1, WFS1, TMTC4, ALDOB

Identifier: GO:0051117
Parent terms: is a enzyme binding
